Organism: Homo sapiens
Source: ChEA3 tissue library, pancreas
Content: genes co-expressed with the factor in samples of this tissue

Co-expressed genes (300):
RBM5, AGAP6, TTLL3, RP13-104F24.1, BAZ2B, DCAF5, GTF2IP12, MAU2, SPDYE16, AGAP4, RP13-104F24.3, ZNF862, ZNF83, GTF2IP20, AGAP9, NKTR, LY6G5B, WASH2P, RABL2A, AMT, AKAP8L, ZNF440, ZNF841, AGAP5, CLUHP3,
FNBP4, LRRC37A2, CICP14, MAN2C1, CPT1B, NPIPB5, PCGF3, GABBR1, PLA2G6, ECHDC2, POLR2J3, VPS39, WASH6P, RP11-274B21.2, AP1G2, LMBR1L, CCDC57, SH3GL1P3, ZNF432, RP11-384K6.6, ATG16L2, CCNL2, ZNF337, CAPN3, UBAP1L,
PLEKHM1P1, NPIPB3, TSPOAP1, WDR73, AKAP9, PHYKPL, PNPLA7, TBC1D3L, NSUN5P1, IFT172, DNAH1, GGA1, CHKB, STK36, EGFL8, AGER, APBB3, SNRNP70, PILRB, LUC7L, RP11-206L10.2, FHIP2B, ZNF587, NAIP, SPDYE5,
URGCP, ALS2CL, HERC2P9, ZNF154, AHSA2P, GOLGB1, MROH7-TTC4, SGSM2, NBPF11, BPTF, ENGASE, SNED1, AC007000.10, GTF2IRD2B, RP11-514P8.6, CDK3, N4BP2L2, MTATP6P1, ZNF814, SIN3B, NPIPA1, MZF1, ZNF671, SPPL2B, PI4KAP2,
ZBTB48, CUL9, RNPC3, SCAND2P, MAPK8IP3, MLLT6, RP3-449O17.1, FAM193B, SZT2, CROCC, ENOSF1, TMEM198B, SDHAP1, ZACN, ACCS, ZNF133, NEIL1, ULK3, RP11-155N3.4, COLQ, RP11-419C5.2, MYO15B, PPP1R13B, RBM25, ZNF875,
POU6F1, RP11-927P21.5, MATCAP1, SPDYE1, CFLAR, DNAAF9, ZNF789, TUBGCP6, SH3GLB2, PAPLN, CHD3, FAM156B, REV1, ADCY4, TRIM52, RP5-966M1.6, CYP2D6, NOTCH4, TBC1D8B, SPDYE10, TMEM259, ZNF224, MTMR9LP, BLOC1S6, DOCK6,
DENND6B, LRRC37A3, CDK10, POU5F1, INTS3, ACIN1, ELMOD3, FAAH, MARK3, STAG3, RECQL5, RABL2B, CDK5RAP3, SH2B1, NXF1, HDAC6, RP11-484D2.3, PICK1, TYK2, SFSWAP, ASB16, CROCCP3, NISCH, DNHD1, BMS1P1,
RP4-800G7.2, RP11-848G14.5, COL9A2, RALGDS, CLK1, FCHSD1, TNFRSF25, AC009060.1, RP11-106M3.2, TEPSIN, ANKS3, RP11-1277A3.2, ZMAT1, WASH7P, PLXDC1, AVIL, UBA7, CLASRP, RP11-252A24.2, ARFGAP1, CNKSR1, MKNK1, LLGL2, DNASE1, AC093838.4,
ASIC3, RP11-274B21.3, AP000347.2, MRI1, ZMYM5, PLA2G4B, ANKRD10, ZNF334, ZNF692, LINC01347, TNFRSF14, OR1L6, KLC1, FAM229A, NPIPA7, LENG8, JMJD7-PLA2G4B, TNS2, SETDB1, LCAT, SRSF11, ADAMTS10, GOLGA8B, CABP4, ZNF783,
SUMO4, ZNF276, RP11-309L24.4, PLXNB1, FAM157A, ANKRD36C, SPDYE2, SPDYE3, AFG3L1P, HDAC10, RGS12, ZNF785, SCAPER, CLK2, IKBKB, CENPT, MT-ND4L, KLF17P1, GSDMB, MYO18A, NRDE2, DTX2P1, ABCC10, CHD2, ATG4B,
SLC25A29, SLC23A3, NOD1, AL354822.1, RBM6, ACAP3, LZTR1, EP400P1, SYNE2, TRPM4, ATG14, COG7, ZNF69, CYTH2, CALCOCO1, CEACAM19, CH17-472G23.4, DMTF1, RP11-574K11.31, DIP2A, PARP6, DGCR8, TTC21A, PACS2, KIFC2,
MT-ND6, MIPOL1, WBP1, EXD3, ITGAX, SHPRH, HEXD, RP11-392E22.9, CTC-250P20.2, TSHZ2, ADAMTSL3, BOD1L1, EZH1, RDH13, PGGHG, ZNF586, EPS8L1, KAT2A, YJU2B, YJEFN3, RP11-793H13.10, TMC6, MICALL2, SEC31B, ZSCAN30

Transcription factor: ZNF266 (zinc finger protein 266)
